# 15940248-SuppTable2

Organism: Homo sapiens
Source: Harmonizome dataset GeneSigDB Published Gene Signatures
Set type: PubMedID
Association: gene-PubMedID associations by PubMedID of publication reporting gene signature
Measurement: association by data aggregation

Genes (101):
AKAP6 ALDH1B1 ANP32E APBB2 ARIH2 B4GALT7 BCS1L CADM1 CAPZA2 CARS2 CAV2 CCHCR1 CLIC4 CLN5 CNOT2 COX15 CSE1L DDX10 EFS EIF1AX EIF4E2 EIF5B EMC6 EML4 ERCC6
FARP1 FBXO11 FBXO21 GAA GAPVD1 GON4L GOSR2 HCFC1 HEG1 HIC2 IFI16 IGFBP5 ING4 ISG20L2 KERA LYST MAX MCAT MIA3 MICU1 MYDGF NAA16 NAP1L3 NCOR1 NEK11
NPRL2 NXT1 OSBPL1A PAPOLA PCF11 PCMT1 PDE3B PDE8A PHGDH PINK1 POLR1C PRRG1 PRUNE2 PSD3 PTP4A1 PTPN2 RAD23B RAD51C RBBP6 RBBP7 RNF138 RPL34 RUVBL2 SASH1 SLC25A38
SLC35A2 SMARCA4 SRSF3 STX18 TBPL1 TCEA1 TIMM9 TMEM231 TMPO TNFAIP8 TRAPPC2 TREX1 TRMT61B TSC22D2 TTC27 TTF2 U2AF1 UBR7 VEZF1 VEZT VPS13D VPS52 WIPI2 YTHDF1 ZDHHC6
ZFP64

Study: PMID:15940248
Link: http://genesigdb.org/genesigdb/signaturedetail.jsp?signatureId=15940248-SuppTable2
